terminal cisterna
Macaca mulatta, Gene Ontology annotations

The portion of sarcoplasmic reticulum devoted to calcium ion storage and calcium ion release.

Identifier: GO:0014802
Parent terms: is a endoplasmic reticulum subcompartment; part of sarcoplasmic reticulum
Aspect: cellular component
Evidence codes: IBA biological aspect of ancestor

Genes annotated directly (2):
- CASQ1 (calsequestrin 1): is active in, IBA
- CASQ2 (calsequestrin 2): is active in, IBA
